# Intrahepatic cholestasis

Organism: Homo sapiens
Source: Human Protein Atlas

Genes (18):
ABCB11, ABCB4, AKR1D1, AMACR, ATP8B1, CYP7B1, HSD3B7, MYO5B, NR1H4, PSKH1, SEMA7A, SLC25A13, SLC51A, TJP2, USP53, VPS33B, VPS50, ZFYVE19
